Organism: Mus musculus
Source: Mouse Genome Informatics, Mammalian Phenotype annotations of single-gene genotypes

Genes whose perturbation gives this phenotype (10):
- Aqp3 (aquaporin 3): Aqp3<m1Btlr>/Aqp3<m1Btlr>
- Birc3 (baculoviral IAP repeat-containing 3): Birc3<tm1Jda>/Birc3<tm1Jda> PMID:21048983
- Ccr6 (C-C motif chemokine receptor 6): Ccr6<tm1(EGFP)Irw>/Ccr6<tm1(EGFP)Irw> PMID:16713979; Ccr6<tm1Lira>/Ccr6<tm1Lira> PMID:10843382
- Foxp3 (forkhead box P3): Foxp3<tm5.2Ayr>/Foxp3<tm5.2Ayr> PMID:20072126
- Igh (immunoglobulin heavy chain complex): Igh<tm5.1Cgn>/Igh<tm5.1Cgn> PMID:14758357
- Il2rg (interleukin 2 receptor, gamma chain): Il2rg<tm1Wjl>/Y PMID:7697543
- Itgb7 (integrin beta 7): Itgb7<tm1Cgn>/Itgb7<tm1Cgn> PMID:8684468
- Mir155 (microRNA 155): Mir155<tm1Rsky>/Mir155<tm1Rsky> PMID:17463289
- Nkx2-3 (NK2 homeobox 3): Nkx2-3<tm1Rph>/Nkx2-3<tm1Rph> PMID:10926756
- Rorc (RAR-related orphan receptor gamma): Rorc<tm2Litt>/Rorc<tm2Litt> PMID:14691482

Further genes annotated to more specific terms (79):
- Polm (polymerase (DNA directed), mu)
- Prkcz (protein kinase C, zeta)
- Gfra1 (glial cell line derived neurotrophic factor family receptor alpha 1)
- Cbfb (core binding factor beta)
- Wipf1 (WAS/WASL interacting protein family, member 1)
- Cxcr5 (C-X-C motif chemokine receptor 5)
- Fas (Fas cell surface death receptor)
- Agr2 (anterior gradient 2)
- Ikzf1 (IKAROS family zinc finger 1)
- Id2 (inhibitor of DNA binding 2)
- Nfkb2 (nuclear factor of kappa light polypeptide gene enhancer in B cells 2, p49/p100)
- Lgals9 (lectin, galactose binding, soluble 9)
- Tcra (T cell receptor alpha chain)
- Tnip1 (TNFAIP3 interacting protein 1)
- Foxn1 (forkhead box N1)
- Nlrp6 (NLR family, pyrin domain containing 6)
- Rgs1 (regulator of G-protein signaling 1)
- Stk4 (serine/threonine kinase 4)
- Il7 (interleukin 7)
- Igkc (immunoglobulin kappa constant)
- Ighm (immunoglobulin heavy constant mu)
- Sash3 (SAM and SH3 domain containing 3)
- Cacnb4 (calcium channel, voltage-dependent, beta 4 subunit)
- Spib (Spi-B transcription factor (Spi-1/PU.1 related))
- Tlr7 (toll-like receptor 7)
- Lta (lymphotoxin A)
- Aicda (activation-induced cytidine deaminase)
- Cd207 (CD207 antigen)
- Tgfb1 (transforming growth factor, beta 1)
- Nod2 (nucleotide-binding oligomerization domain containing 2)
- Bcl6 (B cell leukemia/lymphoma 6)
- Tcirg1 (T cell, immune regulator 1, ATPase, H+ transporting, lysosomal V0 protein A3)
- Ltb (lymphotoxin B)
- Ctnnb1 (catenin beta 1)
- Prkcd (protein kinase C, delta)
- Pou2af1 (POU domain, class 2, associating factor 1)
- Bcl3 (B cell leukemia/lymphoma 3)
- Tnfsf11 (tumor necrosis factor (ligand) superfamily, member 11)
- Irak3 (interleukin-1 receptor-associated kinase 3)
- Tnfrsf1a (tumor necrosis factor receptor superfamily, member 1a)
- Ccr7 (C-C motif chemokine receptor 7)
- Fgl2 (fibrinogen-like protein 2)
- Tnfrsf11a (tumor necrosis factor receptor superfamily, member 11a, NFKB activator)
- Rigi (RNA sensor RIG-I)
- Map3k14 (mitogen-activated protein kinase kinase kinase 14)
- Runx1 (runt related transcription factor 1)
- Nfkb1 (nuclear factor of kappa light polypeptide gene enhancer in B cells 1, p105)
- Tox (thymocyte selection-associated high mobility group box)
- Jak3 (Janus kinase 3)
- Icos (inducible T cell co-stimulator)
- Cyld (CYLD lysine 63 deubiquitinase)
- Itga4 (integrin alpha 4)
- m1Nish
- Cd79b (CD79B antigen)
- Pik3cd (phosphatidylinositol-4,5-bisphosphate 3-kinase catalytic subunit delta)
- Relb (Relb proto-oncogene, NFKB subunit)
- Ptpn22 (protein tyrosine phosphatase, non-receptor type 22 (lymphoid))
- Socs1 (suppressor of cytokine signaling 1)
- Cxcl13 (C-X-C motif chemokine ligand 13)
- Ca6 (carbonic anhydrase 6)
- Ccl21a (C-C motif chemokine ligand 21 (serine))
- Prkdc (protein kinase, DNA activated, catalytic polypeptide)
- Ltbr (lymphotoxin B receptor)
- Gcsam (germinal center associated, signaling and motility)
- fm (foam cell reticulosis)
- Trp53 (transformation related protein 53)
- Dock2 (dedicator of cyto-kinesis 2)
- Nfkbia (nuclear factor of kappa light polypeptide gene enhancer in B cells inhibitor, alpha)
- Tnfrsf13b (tumor necrosis factor receptor superfamily, member 13b)
- Sharpin (SHANK-associated RH domain interacting protein)
- Pten (phosphatase and tensin homolog)
- Madcam1 (mucosal vascular addressin cell adhesion molecule 1)
- Lyn (Lyn proto-oncogene, Src family tyrosine kinase)
- Tnf (tumor necrosis factor)
- Sppl2a (signal peptide peptidase like 2A)
- Rag2 (recombination activating gene 2)
- Il7r (interleukin 7 receptor)
- Ptpn6 (protein tyrosine phosphatase, non-receptor type 6)
- Pycard (PYD and CARD domain containing)

Phenotype: abnormal gut-associated lymphoid tissue morphology
any structural anomaly of the regional immune system located in the gut
Identifier: MP:0002378
Parent terms: is a abnormal digestive system morphology; is a abnormal mucosa-associated lymphoid tissue morphology
Child terms with annotated genes: abnormal Peyer's patch morphology (87)
